Compound: acacetin
Species: Homo sapiens
Database: DSigDB
Evidence: ChEMBL activity

Targets (9):
- ALOX5 (arachidonate 5-lipoxygenase)
- CYP1A1 (cytochrome P450 family 1 subfamily A member 1)
- CYP1A2 (cytochrome P450 family 1 subfamily A member 2): AC50 63.1 nM
- CYP1B1 (cytochrome P450 family 1 subfamily B member 1)
- CYP2C19 (cytochrome P450 family 2 subfamily C member 19): AC50 1000.0 nM
- CYP2D6 (cytochrome P450 family 2 subfamily D member 6 (gene/pseudogene)): AC50 12589.2 nM; Potency 12589.3 nM
- CYP3A4 (cytochrome P450 family 3 subfamily A member 4): AC50 2511.89 nM; Potency 2511.9 nM; Potency 3162.3 nM; Potency 7943.3 nM
- HIF1A (hypoxia inducible factor 1 subunit alpha): Potency 794.3 nM
- RAB9A (RAB9A, member RAS oncogene family): Potency 3162.3 nM
